# Neuronitis

Organism: Homo sapiens
Source: Harmonizome dataset DISEASES Text-mining Gene-Disease Association Evidence Scores 2025
Set type: disease
Association: gene-disease associations from automated text-mining of biomedical literature
Measurement: association by text-mining

Genes (53):
BICDL1, STOML1, ASB3, SULT4A1, LRFN2, SNTG2, CSMD2, OR9G1, GRIK3, CCDC60, COLEC11, PCDH8, GABRB2, LDB3, ZHX2, SPON2, MINK1, HOXA2, SORBS1, MYT1L, RGS6, CDH6, SBNO1, GRM4, CCDC7,
CYFIP1, CTNNA3, GPRASP2, APOL4, OC90, MIDN, OTOP1, TOMM40, PCMTD1, BTAF1, MED27, GABRQ, SOX11, SARAF, MS4A4E, NCOA7, AMPH, RAPGEF5, ASAP2, KIDINS220, TESC, KCNC2, DPP10, SERPINA3, SYTL4,
GTF3C1, COX6A2, LARGE1
